chemical compound accumulation: decreased (zymosterol)
Candida albicans SC5314, Candida Genome Database phenotype annotations

Parent terms: is a chemical compound accumulation: decreased

Genes whose perturbation gives this phenotype (1):
- HXK1 (hexokinase 1): null, homozygous diploid, classical genetics PMID:40996045
